PMC5745011 F2
Homo sapiens, Enrichr library PFOCR Pathways 2023

Study: PMC5745011
Set type: genes read from a pathway figure of a published paper
Resource: https://pfocr.wikipathways.org/

Genes (10):
GRB2, PRKCD, LRP1, PDGFRB, SRC, FOXO1, SP1, MTOR, ALCAM, EGFR
